Gene set: abnormal choroid pigmentation
Species: Mus musculus (genes given as human orthologs)
Database: Harmonizome dataset MPO Gene-Phenotype Associations
Description: anomalous coloring of the thin, highly vascularized membrane covering most of the posterior of the eye between the retina and the sclera (Mammalian Phenotype Ontology, MP_0005100)
Link: http://www.informatics.jax.org/searches/Phat.cgi?id=MP:0005100
Set type: phenotype
Association: gene-phenotype associations from phenotyping studies of knockout mice
Measurement: association by various assays depending on phenotype

Genes (13):
BLOC1S4, DTNBP1, ECE1, EDNRB, HPS1, HPS3, HPS4, HPS5, KXD1, LYST, MITF, PMEL, VPS33A
